microRNA set: LDLR
Species: Homo sapiens
Database: miEAA, NPInter mature

microRNAs (141):
hsa-miR-4269 hsa-miR-493-5p hsa-miR-489-3p hsa-miR-93-3p hsa-miR-582-3p hsa-miR-17-3p hsa-miR-20a-3p hsa-miR-1305 hsa-miR-18a-3p hsa-miR-27b-3p hsa-miR-517c-3p hsa-miR-373-3p hsa-miR-216a-3p hsa-miR-30b-3p hsa-miR-519b-3p hsa-miR-520d-3p hsa-miR-494-3p hsa-miR-372-3p hsa-miR-520g-3p hsa-miR-2110 hsa-miR-1284 hsa-miR-205-3p hsa-miR-3167 hsa-miR-519a-3p hsa-miR-548d-3p
hsa-miR-381-3p hsa-miR-30a-3p hsa-miR-641 hsa-miR-152-3p hsa-miR-204-3p hsa-miR-149-3p hsa-miR-6866-3p hsa-miR-30e-3p hsa-miR-2054 hsa-miR-517-5p hsa-miR-365b-3p hsa-miR-3165 hsa-miR-106a-3p hsa-miR-6884-5p hsa-miR-449a hsa-miR-545-3p hsa-miR-3666 hsa-miR-27a-3p hsa-miR-374b-3p hsa-miR-19a-3p hsa-miR-520a-5p hsa-miR-920 hsa-miR-1251-5p hsa-miR-3681-3p hsa-miR-302d-3p
hsa-miR-451a hsa-miR-524-3p hsa-miR-668-3p hsa-miR-4262 hsa-miR-193b-3p hsa-miR-365a-3p hsa-miR-302a-3p hsa-miR-526b-3p hsa-miR-186-3p hsa-miR-4286 hsa-miR-542-3p hsa-miR-301b-3p hsa-miR-744-3p hsa-miR-876-5p hsa-miR-605-5p hsa-miR-130b-3p hsa-miR-34a-3p hsa-miR-211-3p hsa-miR-1913 hsa-miR-105-3p hsa-miR-142-3p hsa-miR-454-3p hsa-miR-128-3p hsa-miR-629-3p hsa-miR-449b-3p
hsa-miR-300 hsa-miR-5590-3p hsa-miR-410-3p hsa-miR-548c-3p hsa-miR-1283 hsa-miR-520d-5p hsa-miR-181c-3p hsa-miR-1290 hsa-miR-140-3p hsa-miR-181b-5p hsa-miR-455-3p hsa-miR-30d-3p hsa-miR-106b-3p hsa-miR-20b-3p hsa-miR-520b-3p hsa-miR-520e-3p hsa-miR-19b-1-5p hsa-miR-570-3p hsa-miR-4295 hsa-miR-4301 hsa-miR-485-3p hsa-miR-5688 hsa-miR-493-3p hsa-miR-130a-3p hsa-miR-3121-3p
hsa-miR-520c-3p hsa-miR-223-3p hsa-miR-188-3p hsa-miR-132-3p hsa-miR-146a-3p hsa-miR-1324 hsa-miR-144-3p hsa-miR-539-5p hsa-miR-150-3p hsa-miR-153-3p hsa-miR-758-3p hsa-miR-125b-2-3p hsa-miR-324-3p hsa-miR-34c-5p hsa-miR-374a-3p hsa-miR-147a hsa-miR-212-5p hsa-miR-148a-3p hsa-miR-1200 hsa-miR-4327 hsa-miR-181d-5p hsa-miR-181a-3p hsa-miR-519c-3p hsa-miR-548t-5p hsa-miR-30c-1-3p
hsa-miR-148b-3p hsa-miR-155-3p hsa-miR-495-3p hsa-miR-659-3p hsa-miR-520h hsa-miR-616-3p hsa-miR-4292 hsa-miR-302e hsa-miR-519d-3p hsa-miR-26b-3p hsa-miR-218-1-3p hsa-miR-302b-3p hsa-miR-301a-3p hsa-miR-4251 hsa-miR-187-3p hsa-miR-450b-3p
